Blood cell, Blood
Mus musculus, CellMarker 2.0

Cell Ontology: CL:0000081
Papers: Molecular recording of mammalian embryogenesis. Nature 2019 (PMID 31086336)
Tissue: Blood
Condition: normal

Marker genes (2):
- Gata1 (GATA binding protein 1): experiment (PMID 31086336)
- Klf1 (Kruppel-like transcription factor 1 (erythroid)): experiment (PMID 31086336)
